Gene list: HMBOX1
Species: Homo sapiens
Database: Harmonizome dataset Pathway Commons Protein-Protein Interactions
Description: homeobox containing 1.  (NCBI Entrez Gene Database, 79618)
Link: http://www.ncbi.nlm.nih.gov/gene/79618
Set type: interacting protein
Association: protein-protein associations from low-throughput or high-throughput protein-protein interaction data
Measurement: association by data aggregation

Genes (12):
- APP (amyloid beta precursor protein)
- COIL (coilin)
- DKC1 (dyskerin pseudouridine synthase 1)
- ENTPD2 (ectonucleoside triphosphate diphosphohydrolase 2)
- GAR1 (GAR1 ribonucleoprotein)
- MDC1 (mediator of DNA damage checkpoint 1)
- NHP2 (NHP2 ribonucleoprotein)
- NOP10 (NOP10 ribonucleoprotein)
- PKM (pyruvate kinase M1/2)
- SUMO2 (small ubiquitin like modifier 2)
- XRCC5 (X-ray repair cross complementing 5)
- XRCC6 (X-ray repair cross complementing 6)
